LINC01278
Homo sapiens, Enrichr library lncHUB lncRNA Co-Expression

Set type: genes whose expression correlates most with the named gene across public RNA-seq samples
Resource: https://amp.pharm.mssm.edu/lnchub/

Genes (100):
AAK1, ASH1L, ATF7, ATRX, ATXN2, BBS1, BICRAL, BMPR1A, CALD1, CARF, CDR1, CNOT4, DET1, DIXDC1, EPM2AIP1, FAM13B, FAM193A, GATAD2B, GPR135, HECTD4, HMBOX1, IRAG1, KMT2A, KMT2C, KMT2E,
LOC102723451, LPP, MARF1, MBD5, MECP2, MED12, MTCL2, NFIA, NFIC, OR11H1, OR11H12, OR51C1, OR52B6, PHC3, PHF12, PHF21A, POGZ, POTEM, PPP1R3E, RAB5B, RERE, RNF150, RNF38, RPRD2, SCMH1,
SERINC4, SETBP1, SHPRH, SORBS1, SOS1, SPDYE16, SPDYE21, SPIN2A, STON1, STON1-GTF2A1L, SYNPO2, TNRC6B, TRMT10B, TTC28, UBN2, USF3, VN1R1, WAC, ZBED3, ZBTB20, ZBTB26, ZBTB4, ZC3H6, ZFHX3, ZFP3,
ZKSCAN8, ZMYM3, ZNF233, ZNF248, ZNF345, ZNF37A, ZNF382, ZNF429, ZNF445, ZNF462, ZNF471, ZNF493, ZNF506, ZNF510, ZNF577, ZNF585B, ZNF594, ZNF605, ZNF619, ZNF621, ZNF717, ZNF782, ZNF793, ZNF827, ZSCAN26
